Organism: Homo sapiens
Source: Harmonizome dataset dbGAP Gene-Trait Associations
Set type: trait
Association: gene-trait associations curated from genetic association studies
Measurement: genetic association by data aggregation from genome-wide association and other genetic association studies

Genes (58):
GCKR, GALNTL6, F9, IKZF2, ANK2, ZP4, IGF1, LRRTM4, ACBD6, ZNF286B, ANK1, ADAM10, FSAF1, CTNNA2, TRRAP, HHLA2, CERS6, PRKN, CACNA1D, ZFAND3, FYN, CCDC88C, SEZ6L, ALK, MBOAT1,
CCDC88A, CSMD1, PITRM1, CKS2, CAPZB, MINDY2, PFKP, ITPR1, NIBAN1, FBXL17, HOMER3, PCDH9, SCAI, GPA33, VWA8, EIPR1, ASB7, NT5DC1, CAPN9, LRRC4C, AOPEP, TCP1P2, TNRC6B, FSTL4, TAFA2,
UNC5C, BCAT1, SRPK2, HELZ, LIPC, EPHB2, UBE2N, BFSP2

Gene list: Insulin Resistance
diminished effectiveness of insulin in lowering plasma glucose levels (Experimental Factor Ontology, EFO_0002614)
